Organism: Mus musculus
Source: miEAA, NPInter mature

microRNAs (2):
- mmu-miR-381-3p
- mmu-miR-539-3p

microRNA set: Mrps18c
